Gene set: MP:0009504 abnormal mammary gland epithelium morphology
Species: Mus musculus
Database: Enrichr library MGI Mammalian Phenotype 2017
Set type: genes associated with a phenotype

Genes (17):
- Brca1 (breast cancer 1, early onset)
- Cav1 (caveolin 1, caveolae protein)
- Cebpd (CCAAT/enhancer binding protein delta)
- Chuk (conserved helix-loop-helix ubiquitous kinase)
- Dgat1 (diacylglycerol O-acyltransferase 1)
- Erbb3 (erb-b2 receptor tyrosine kinase 3)
- Esr2 (estrogen receptor 2 (beta))
- Foxb1 (forkhead box B1)
- Gpat4 (glycerol-3-phosphate acyltransferase 4)
- Med1 (mediator complex subunit 1)
- Mrtfa (myocardin related transcription factor A)
- Mybl1 (Myb proto-oncogene like 1)
- Neat1 (nuclear paraspeckle assembly transcript 1 (non-protein coding))
- Pgr (progesterone receptor)
- Sfn (stratifin)
- Skil (SKI-like proto-oncogene)
- Stat6 (signal transducer and activator of transcription 6)
